Structure: rete ovarii of mesonephros
Species: Mus musculus
Database: Alliance of Genome Resources curated wild-type expression
Identifier: EMAPA:28929
Parent terms: part of mesonephros of female
Aspect: anatomical structure

Genes expressed here (5):
- Gja1 (gap junction protein, alpha 1): (TS23, RNA in situ)
- Sox9 (SRY (sex determining region Y)-box 9): (TS21, immunohistochemistry) PMID:32852840; (TS20, immunohistochemistry) PMID:32852840
- Foxl2 (forkhead box L2): (TS21, immunohistochemistry) PMID:32852840
- Cyp4x1 (cytochrome P450, family 4, subfamily x, polypeptide 1): (TS21, RNA in situ)
- Pax8 (paired box 8): (TS21, immunohistochemistry) PMID:32852840
